Gene set: 8MGBA
Species: Homo sapiens
Database: Harmonizome dataset CCLE Cell Line Gene Mutation Profiles
Set type: cell line
Association: gene-cell line associations by mutation of gene in cell line
Measurement: gene mutation by hybrid capture sequencing

Genes (73):
HNF1A, FN1, NUMA1, MECOM, NCAM1, IFNG, ERCC5, CACNA1F, RPS6KA5, AKAP9, TLK1, TEC, TOX3, ADGRG4, MAF, FLI1, RECQL4, DYRK1A, PAX3, DDR2, KAT6B, TMEM123, RPS6KB1, CARD10, HIF1A,
MAML3, CEP43, PDE4DIP, ASPH, EXT1, BMP4, PTEN, ADAM18, VEGFC, GRIA3, TRPS1, NR1H2, TP53, ALPK1, RPS6KL1, NEK3, NLRP10, ULK4, DACH1, ITPR2, STK31, EIF4G1, MAP3K14, PRKDC, EPHA6,
NUP133, APC, CLTCL1, PIK3R1, BTK, KLK7, SHC1, PXDN, PRAG1, ALPK2, ADAM28, NF1, BCAR1, PRKCA, ADAM17, CDK11B, DNAH8, TTN, CTBP2, GUCY2C, ILK, NFKB1, RGL1
